Organism: Saccharomyces cerevisiae S288C
Source: Gene Ontology annotations
Aspect: biological process
Evidence codes: IBA biological aspect of ancestor; IMP mutant phenotype

Genes annotated directly (4):
- MAM3 (Mam3p): acts upstream of or within, IMP (occurs in fungal-type vacuole) PMID:35087208
- ALR2 (putative Mg(2+) transporter ALR2): involved in, IBA
- ALR1 (Mg(2+) transporter ALR1): involved in, IBA
- MNR2 (putative Mg(2+) transporter MNR2): involved in, IMP PMID:19720860; IBA

GO term: intracellular magnesium ion homeostasis
A homeostatic process involved in the maintenance of a steady state level of magnesium ions within a cell.
Identifier: GO:0010961
Synonyms: cellular magnesium ion homeostasis
Parent terms: is a magnesium ion homeostasis; is a intracellular monoatomic cation homeostasis
